pseudohermaphroditism
Danio rerio, Alliance of Genome Resources disease annotations

Identifier: DOID:3765
Synonyms: indeterminate sex and pseudohermaphroditism
Parent terms: is a disorder of sexual development
Child terms with annotated genes: persistent Mullerian duct syndrome (1); 17-beta hydroxysteroid dehydrogenase 3 deficiency (2); Leydig cell hypoplasia (1)
Evidence codes: IEA electronic annotation

Associated genes (5):
- hsd17b12a (hydroxysteroid 17-beta dehydrogenase 12a): implicated via orthology, IEA based on IFA38 (Sce)
- hsd17b12b (hydroxysteroid 17-beta dehydrogenase 12b): implicated via orthology, IEA based on IFA38 (Sce)
- hsd17b3 (hydroxysteroid 17-beta dehydrogenase 3): implicated via orthology, IEA based on IFA38 (Sce)
- hsd20b2 (hydroxysteroid (20-beta) dehydrogenase 2): implicated via orthology, IEA based on IFA38 (Sce)
- hsdl1 (hydroxysteroid dehydrogenase like 1): implicated via orthology, IEA based on IFA38 (Sce)

Further genes annotated to more specific terms (3):
- amh (anti-Mullerian hormone)
- hsd17b4 (hydroxysteroid 17-beta dehydrogenase 4)
- lhcgr (luteinizing hormone/choriogonadotropin receptor)
